# oxidoreductase activity, acting on the CH-OH group of donors, oxygen as acceptor

Organism: Candida tropicalis MYA-3404
Source: Gene Ontology annotations
Aspect: molecular function
Evidence codes: IEA electronic annotation

Catalysis of an oxidation-reduction (redox) reaction in which a CH-OH group acts as a hydrogen or electron donor and reduces an oxygen molecule.

Genes annotated directly (1):
- ALO1 (D-arabinono-1,4-lactone oxidase): enables, IEA

Identifier: GO:0016899
Parent terms: is a oxidoreductase activity, acting on CH-OH group of donors
Child terms with annotated genes: D-arabinono-1,4-lactone oxidase activity (1)
